# GMDS-DT (GMDS divergent transcript)

Organism: Homo sapiens
Source: LncTarD

Positively regulated targets (1):
- CYLD (CYLD lysine 63 deubiquitinase): Lung adenocarcinoma, ceRNA(miR-96-5p), cell proliferation(+);apoptosis process(-); PMID 31860169
